Gene list: Anisocytosis
Species: Homo sapiens
Database: Harmonizome dataset DisGeNET Gene-Phenotype Associations
Description: Abnormally increased variability in the size of erythrocytes. (Human Phenotype Ontology, HP_0011273)
Link: https://www.disgenet.org/browser/0/1/0/C0221278
Set type: phenotype
Association: gene-phenotype associations curated from genetic association studies
Measurement: genetic association by data aggregation from genome-wide association and other genetic association studies

Genes (16):
ACTN1, CASK, CDAN1, CDIN1, G6PD, GATA1, GLRX5, KIF23, NHLRC2, PKLR, RHAG, RPS14, STIM1, TMPRSS6, TRNT1, UMPS
